Set: Unicystic Ameloblastoma
Species: Homo sapiens
Database: Harmonizome dataset DisGeNET Gene-Disease Associations
Link: https://www.disgenet.org/browser/0/1/0/C0457521
Set type: disease
Association: gene-disease associations curated from genetic association studies
Measurement: genetic association by data aggregation from genome-wide association and other genetic association studies

Genes (8):
BMP4 BRAF GPC3 IL1A PDPN PTCH1 SMO TP53
